Organism: Xenopus tropicalis
Source: Gene Ontology annotations
Aspect: molecular function
Evidence codes: IBA biological aspect of ancestor; IEA electronic annotation

Genes annotated directly (3):
- h6pd (hexose-6-phosphate dehydrogenase (glucose 1-dehydrogenase)): enables, IEA
- brd4 (bromodomain containing 4): enables, IEA
- pgls: enables, IEA; IBA

GO term: 6-phosphogluconolactonase activity
Catalysis of the reaction: 6-O-phosphono-D-glucono-1,5-lactone + H2O = 6-phospho-D-gluconate + H+.
Identifier: GO:0017057
Parent terms: is a carboxylic ester hydrolase activity
